NAC069 (AT4G01550) (part 2 of 2)
Arabidopsis thaliana, AGRIS AtRegNet

DAP-seq targets, PMID 27203113, continued:
AT4G10470, AT4G10490, AT4G10500, AT4G10507, AT4G10510, AT4G10730, AT4G10910, AT4G11300, AT4G11390, AT4G11440, AT4G11642, AT4G11655, AT4G11670, AT4G11730, AT4G11770, AT4G11810, AT4G11950, AT4G12050, AT4G12220, AT4G12275, AT4G12423, AT4G12432, AT4G12490, AT4G12500, AT4G12600,
AT4G12735, AT4G12740, AT4G12870, AT4G12900, AT4G12915, AT4G12930, AT4G12980, AT4G12990, AT4G13100, AT4G13120, AT4G13245, AT4G13265, AT4G13530, AT4G13550, AT4G13680, AT4G13840, AT4G14060, AT4G14103, AT4G14200, AT4G14226, AT4G14240, AT4G14260, AT4G14301, AT4G14320, AT4G14368,
AT4G14370, AT4G14415, AT4G14420, AT4G14610, AT4G14730, AT4G15040, AT4G15060, AT4G15240, AT4G15430, AT4G15450, AT4G15520, AT4G15740, AT4G15810, AT4G15820, AT4G15955, AT4G15970, AT4G15990, AT4G16030, AT4G16045, AT4G16050, AT4G16140, AT4G16200, AT4G16220, AT4G16267, AT4G16410,
AT4G16650, AT4G16745, AT4G16765, AT4G16790, AT4G16880, AT4G16920, AT4G16935, AT4G17020, AT4G17098, AT4G17150, AT4G17310, AT4G17420, AT4G17470, AT4G17660, AT4G17670, AT4G17700, AT4G17800, AT4G18090, AT4G18100, AT4G18340, AT4G18380, AT4G18425, AT4G18450, AT4G18465, AT4G18540,
AT4G18650, AT4G18820, AT4G18970, AT4G19045, AT4G19050, AT4G19240, AT4G19360, AT4G19510, AT4G19633, AT4G19820, AT4G19970, AT4G19980, AT4G20040, AT4G20080, AT4G20095, AT4G20100, AT4G20200, AT4G20210, AT4G20230, AT4G20310, AT4G20820, AT4G20840, AT4G20860, AT4G20970, AT4G21020,
AT4G21060, AT4G21216, AT4G21420, AT4G21890, AT4G21903, AT4G21920, AT4G22030, AT4G22050, AT4G22214, AT4G22240, AT4G22265, AT4G22280, AT4G22380, AT4G22400, AT4G22490, AT4G22505, AT4G22530, AT4G22720, AT4G22800, AT4G22900, AT4G23030, AT4G23364, AT4G23510, AT4G23530, AT4G23540,
AT4G23580, AT4G23720, AT4G23915, AT4G24070, AT4G24140, AT4G24170, AT4G24290, AT4G24430, AT4G24480, AT4G24730, AT4G24760, AT4G24973, AT4G25090, AT4G25370, AT4G25410, AT4G25550, AT4G25580, AT4G25940, AT4G26055, AT4G26180, AT4G26460, AT4G26483, AT4G26550, AT4G26630, AT4G26770,
AT4G26820, AT4G26830, AT4G26980, AT4G27020, AT4G27190, AT4G27250, AT4G27290, AT4G27340, AT4G28000, AT4G28340, AT4G28460, AT4G28770, AT4G28800, AT4G29030, AT4G29050, AT4G29070, AT4G29090, AT4G29103, AT4G29120, AT4G29310, AT4G29450, AT4G29590, AT4G29620, AT4G29640, AT4G29750,
AT4G29890, AT4G29905, AT4G29930, AT4G29970, AT4G29990, AT4G30030, AT4G30040, AT4G30100, AT4G30150, AT4G30180, AT4G30470, AT4G30490, AT4G30662, AT4G30800, AT4G30830, AT4G30872, AT4G30900, AT4G30910, AT4G31020, AT4G31180, AT4G31320, AT4G31410, AT4G31570, AT4G31660, AT4G31680,
AT4G31810, AT4G31880, AT4G32080, AT4G32090, AT4G32120, AT4G32342, AT4G32430, AT4G32510, AT4G32640, AT4G32750, AT4G32860, AT4G32930, AT4G32950, AT4G32960, AT4G32970, AT4G33160, AT4G33230, AT4G33590, AT4G33625, AT4G33660, AT4G33670, AT4G33905, AT4G34215, AT4G34320, AT4G34360,
AT4G34380, AT4G34450, AT4G34480, AT4G34555, AT4G34600, AT4G34760, AT4G34920, AT4G34930, AT4G34950, AT4G35025, AT4G35030, AT4G35120, AT4G35130, AT4G35150, AT4G35160, AT4G35240, AT4G35270, AT4G35380, AT4G35680, AT4G36430, AT4G36520, AT4G36610, AT4G36660, AT4G36680, AT4G36700,
AT4G36770, AT4G36980, AT4G37030, AT4G37130, AT4G37240, AT4G37530, AT4G37900, AT4G38140, AT4G38710, AT4G38780, AT4G38860, AT4G38980, AT4G39200, AT4G39530, AT4G39670, AT4G39700, AT4G40020, AT4G40050, AT59, AT5G01150, AT5G01175, AT5G01250, AT5G01290, AT5G01660, AT5G01720,
AT5G01790, AT5G01850, AT5G01860, AT5G02000, AT5G02050, AT5G02070, AT5G02180, AT5G02460, AT5G02590, AT5G02760, AT5G02940, AT5G03110, AT5G03310, AT5G03430, AT5G03460, AT5G03640, AT5G03668, AT5G03750, AT5G03810, AT5G03820, AT5G03870, AT5G03890, AT5G03920, AT5G04170, AT5G04267,
AT5G04650, AT5G04700, AT5G04730, AT5G04780, AT5G04970, AT5G04980, AT5G05010, AT5G05025, AT5G05140, AT5G05420, AT5G05910, AT5G05990, AT5G06060, AT5G06125, AT5G06220, AT5G06260, AT5G06270, AT5G06520, AT5G06580, AT5G06610, AT5G06740, AT5G07675, AT5G07900, AT5G07940, AT5G08250,
AT5G08340, AT5G08540, AT5G08560, AT5G08565, AT5G09630, AT5G09876, AT5G09880, AT5G10110, AT5G10120, AT5G10235, AT5G10695, AT5G10750, AT5G10760, AT5G10880, AT5G10946, AT5G10950, AT5G11010, AT5G11140, AT5G11242, AT5G11360, AT5G11400, AT5G11490, AT5G11570, AT5G11660, AT5G11730,
AT5G11820, AT5G11840, AT5G11930, AT5G12100, AT5G12150, AT5G12260, AT5G12880, AT5G12920, AT5G13140, AT5G13181, AT5G13200, AT5G13230, AT5G13240, AT5G13250, AT5G13610, AT5G14160, AT5G14410, AT5G14470, AT5G14610, AT5G14890, AT5G14980, AT5G15000, AT5G15110, AT5G15480, AT5G15546,
AT5G15802, AT5G15845, AT5G15880, AT5G16010, AT5G16060, AT5G16100, AT5G16235, AT5G16280, AT5G16300, AT5G16740, AT5G16860, AT5G16890, AT5G16960, AT5G17040, AT5G17120, AT5G17150, AT5G17190, AT5G17350, AT5G17500, AT5G17540, AT5G17580, AT5G17725, AT5G17760, AT5G17970, AT5G18220,
AT5G18260, AT5G18320, AT5G18350, AT5G18500, AT5G18600, AT5G18610, AT5G18720, AT5G18850, AT5G18910, AT5G19090, AT5G19210, AT5G19473, AT5G19700, AT5G19800, AT5G19850, AT5G20050, AT5G20310, AT5G20550, AT5G20700, AT5G21030, AT5G21940, AT5G22080, AT5G22200, AT5G22320, AT5G22470,
AT5G22600, AT5G22620, AT5G22660, AT5G22730, AT5G22850, AT5G22870, AT5G23100, AT5G23170, AT5G23180, AT5G23430, AT5G23480, AT5G23490, AT5G23510, AT5G23920, AT5G23930, AT5G23970, AT5G23989, AT5G24040, AT5G24080, AT5G24340, AT5G24450, AT5G24490, AT5G24557, AT5G24690, AT5G24790,
AT5G24840, AT5G24940, AT5G24970, AT5G25102, AT5G25200, AT5G25280, AT5G25290, AT5G25320, AT5G25340, AT5G25422, AT5G25430, AT5G25470, AT5G25500, AT5G25752, AT5G25920, AT5G25930, AT5G26010, AT5G26100, AT5G26114, AT5G26150, AT5G26250, AT5G26300, AT5G26330, AT5G26350, AT5G26630,
AT5G26840, AT5G27390, AT5G27400, AT5G27505, AT5G27510, AT5G27690, AT5G27730, AT5G27760, AT5G27770, AT5G27771, AT5G27850, AT5G27900, AT5G27930, AT5G27950, AT5G27965, AT5G28050, AT5G28053, AT5G28190, AT5G28210, AT5G28250, AT5G28280, AT5G28285, AT5G28295, AT5G28470, AT5G28635,
AT5G28637, AT5G28673, AT5G28821, AT5G28824, AT5G28885, AT5G28890, AT5G28894, AT5G28910, AT5G28935, AT5G28996, AT5G29560, AT5G29562, AT5G30269, AT5G31092, AT5G31122, AT5G31314, AT5G31412, AT5G31804, AT5G31821, AT5G31845, AT5G31923, AT5G32070, AT5G32112, AT5G32267, AT5G32345,
AT5G32470, AT5G32605, AT5G32625, AT5G32825, AT5G32875, AT5G32950, AT5G33150, AT5G33175, AT5G33280, AT5G33399, AT5G33406, AT5G33410, AT5G33898, AT5G34581, AT5G34623, AT5G34770, AT5G34863, AT5G34864, AT5G34865, AT5G34925, AT5G35070, AT5G35073, AT5G35111, AT5G35170, AT5G35200,
AT5G35205, AT5G35340, AT5G35341, AT5G35353, AT5G35370, AT5G35375, AT5G35450, AT5G35660, AT5G35860, AT5G35870, AT5G36100, AT5G36160, AT5G36185, AT5G36190, AT5G36270, AT5G36290, AT5G37030, AT5G37130, AT5G37200, AT5G37210, AT5G37320, AT5G37340, AT5G37445, AT5G37450, AT5G37490,
AT5G37540, AT5G37650, AT5G37690, AT5G37790, AT5G37920, AT5G38250, AT5G38285, AT5G38314, AT5G38350, AT5G38383, AT5G38386, AT5G38390, AT5G38396, AT5G38520, AT5G38550, AT5G38610, AT5G38710, AT5G38820, AT5G38900, AT5G39080, AT5G39200, AT5G39240, AT5G39390, AT5G39480, AT5G39861,
AT5G39900, AT5G40060, AT5G40070, AT5G40180, AT5G40590, AT5G40680, AT5G40690, AT5G40810, AT5G40920, AT5G40980, AT5G41130, AT5G41140, AT5G41265, AT5G41290, AT5G41300, AT5G41310, AT5G41505, AT5G41540, AT5G41780, AT5G41800, AT5G41860, AT5G41940, AT5G41960, AT5G42053, AT5G42092,
AT5G42120, AT5G42150, AT5G42203, AT5G42250, AT5G42323, AT5G42430, AT5G42460, AT5G42470, AT5G42635, AT5G42720, AT5G42760, AT5G42850, AT5G42950, AT5G43000, AT5G43015, AT5G43020, AT5G43415, AT5G43420, AT5G43440, AT5G43450, AT5G43460, AT5G43520, AT5G43535, AT5G43590, AT5G43770,
AT5G43930, AT5G43960, AT5G44290, AT5G44360, AT5G44550, AT5G44680, AT5G44690, AT5G44760, AT5G44770, AT5G44820, AT5G44894, AT5G44940, AT5G44950, AT5G44973, AT5G45120, AT5G45170, AT5G45220, AT5G45240, AT5G45275, AT5G45320, AT5G45360, AT5G45428, AT5G45520, AT5G45790, AT5G45840,
AT5G45850, AT5G45920, AT5G45950, AT5G45973, AT5G46080, AT5G46105, AT5G46130, AT5G46160, AT5G46260, AT5G46270, AT5G46490, AT5G46510, AT5G46530, AT5G46770, AT5G46870, AT5G46910, AT5G47070, AT5G47380, AT5G47530, AT5G47900, AT5G47940, AT5G48205, AT5G48360, AT5G48370, AT5G48440,
AT5G48470, AT5G48690, AT5G48710, AT5G48940, AT5G49110, AT5G49138, AT5G49334, AT5G49350, AT5G49525, AT5G49710, AT5G49840, AT5G49860, AT5G50130, AT5G50150, AT5G50190, AT5G50220, AT5G50230, AT5G50290, AT5G50350, AT5G50450, AT5G51180, AT5G51195, AT5G51260, AT5G51410, AT5G51500,
AT5G51560, AT5G51580, AT5G51790, AT5G51920, AT5G52130, AT5G52270, AT5G52390, AT5G52410, AT5G52415, AT5G52420, AT5G52550, AT5G52552, AT5G52750, AT5G52880, AT5G52882, AT5G52890, AT5G52901, AT5G52940, AT5G53030, AT5G53080, AT5G53260, AT5G53410, AT5G53451, AT5G53500, AT5G53588,
AT5G53590, AT5G53592, AT5G53710, AT5G53742, AT5G53775, AT5G53780, AT5G53990, AT5G54000, AT5G54010, AT5G54130, AT5G54145, AT5G54148, AT5G54210, AT5G54300, AT5G54420, AT5G54480, AT5G54540, AT5G54569, AT5G54585, AT5G54820, AT5G54930, AT5G55056, AT5G55150, AT5G55220, AT5G55270,
AT5G55420, AT5G55450, AT5G55460, AT5G55650, AT5G55670, AT5G55900, AT5G55980, AT5G56310, AT5G56350, AT5G56368, AT5G56390, AT5G56400, AT5G56710, AT5G56770, AT5G56880, AT5G56890, AT5G56975, AT5G57035, AT5G57040, AT5G57060, AT5G57250, AT5G57310, AT5G57340, AT5G57345, AT5G57500,
AT5G57700, AT5G57760, AT5G58120, AT5G58150, AT5G58495, AT5G58510, AT5G58750, AT5G58784, AT5G59050, AT5G59130, AT5G59230, AT5G59530, AT5G59540, AT5G59600, AT5G59670, AT5G59845, AT5G60060, AT5G60070, AT5G60250, AT5G60400, AT5G60530, AT5G60570, AT5G60680, AT5G60820, AT5G61050,
AT5G61240, AT5G61560, AT5G61720, AT5G61750, AT5G61835, AT5G62065, AT5G62110, AT5G62210, AT5G62240, AT5G62370, AT5G62420, AT5G62510, AT5G62627, AT5G62950, AT5G62970, AT5G62998, AT5G63085, AT5G63370, AT5G63690, AT5G63710, AT5G63940, AT5G64190, AT5G64220, AT5G64430, AT5G64640,
AT5G64790, AT5G65030, AT5G65100, AT5G65166, AT5G65300, AT5G65650, AT5G65660, AT5G65900, AT5G66050, AT5G66080, AT5G66260, AT5G66310, AT5G66455, AT5G66660, AT5G66790, AT5G66800, AT5G66960, AT5G67050, AT5G67090, AT5G67290, AT5G67390, AT5G67540, AT5G67640, AT5MAT, ATCHX1,
ATCHX13, ATCSLA09, ATCSLA15, ATE1, ATG18B, ATG6, ATGP4, ATHSRP54A, ATI1, ATKDSA2, ATL4H, ATL5, ATL63, ATM, ATM2, ATMPK13, ATPP2-B3, ATR, ATR2, ATRER1C1, ATS1, ATTPPA, ATZW10, B120, BAG2,
BAG6, BAM3, BAM5, BAM6, BAP2, BAS, BAT1, BAT5, BBD1, BBM, BBX15, BBX29, BBX9, BCA3, BCAT-1, BCS1, BEN1, BG3, BGAL14, BGAL15, BGL2, BGLU1, BGLU15, BGLU27, BGLU28,
BGLU42, BGLU43, BGLU47, BGLU7, bHLH071, BHLH100, BHLH101, BIG, BIGYIN, BIM1, BIN4, BIO1, BLH11, BLH4, BLH8, BMY3, BOA, BON3, BOP1, BOR4, BR6OX1, BRC1, BRL1, BRL2, BRX-LIKE3,
BRXL1, BSK1, BSK11, BSL1, BST1, BSU1, BT1, BT3, BTS, BUB3.1, BXL2, bZIP2, BZIP28, BZIP34, bZIP7, bZIP75, BZIP9, CA1, CAB1, CAC2, CAD1, CAD6, CAF1a, CAF2, CAM4,
CAM5, CAM9, CAND1, Cand7, CAP1, CASP, CAT1, CAT2, CAX2, CAX4, CAX6, CB5-B, CBL, CBL7, CBL9, CCB1, CCR1, CCT, cdc2cAt, CDEF1, CDI, CDL1, CDPK6, CEL3, CEN2,
CEP2, CER2, CFM2, ChiC, CHR24, CHX10, CHX11, CHX16, CHX18, CHX2, chx28, CHX9, CIA2, CID13, CID3, CID4, CIL, CIP111, CIPK1, CIPK17, CIPK3, CIPK4, CK1, CKI1, CKS2,
CKX2, CKX7, CLC-A, CLE11, CLE13, CLE17, CLE26, CLPB2, CLUB, CML11, CMPG1, CNGC17, CNGC6, CNGC7, COBL1, COBL11, COR27, CORI3, COV1, COW1, CP29, CPC, CPK1, CPK16, CPK17,
CPK20, CPK29, CPK33, CPK34, CPK5, CPL2, CPL5, CPSF160, cPT4, cPT9, CPZ, CR4, CRD1, CRF1, CRF4, CRF7, CRK12, CRK13, CRK16, CRK18, CRK23, CRK24, CRK27, CRK28, CRK36,
CRK38, CRK39, CRK40, CRK41, CRK5, CRR4, CRR42, CSD1, CSLA02, CSLB02, CSLB06, CSLD1, CSLE1, CSN5A, CSY1, CTC1, CUC1, CW7, CW9, CWINV5, cwINV6, CXE5, CYCA2;4, CYCB2;4, CYCJ18,
CYCP4;1, CYP38, CYP702A2, CYP705A1, CYP705A12, CYP705A20, CYP705A22, CYP705A23, CYP705A3, CYP705A4, CYP705A5, CYP705A8, CYP705A9, CYP707A1, CYP707A4, CYP708A2, CYP708A3, CYP709B2, CYP710A1, CYP710A3, CYP711A1, CYP712A2, CYP714A2, CYP716A1, CYP716A2,
CYP718, CYP71A21, CYP71A22, CYP71B10, CYP71B16, CYP71B32, CYP71B33, CYP71B36, CYP71B37, CYP71B9, CYP721A1, CYP724A1, CYP735A1, CYP735A2, CYP77B1, CYP78A5, CYP81D11, CYP81F4, CYP82C3, CYP83A1, CYP86A1, CYP86C1, CYP86C2, CYP89A6, CYP94B1,
CYP94D1, CYP96A12, CYP96A14P, CYP97B3, CYP98A8, CYP98A9, CYSB, CYT1, CYTC-1, D27, DAA1, DAN1, DAR4, DAZ2, DBR1, DCI1, DCL3, DDB1A, DEG15, DEG3, DEG8, DES-1-LIKE, DFD, DGAT3, DHDPS1,
DIM1A, DIN4, DIN9, DL1C, DL1D, DLAH, DMR6, DMS11, DOF6, DOG1, DOGT1, DOX1, DPB2, DREB2B, DRG1, DRM2, DRP4C, DRP4D, DUF 10, DUF4, DUO3, E13L3, EBS3, EC1.3, EC1.4,
EC1.5, ECI1, ECP63, EDA16, EDA24, EDA36, EDA40, EDA5, EDL2, EDS16, EGL3, EGY1, EICBP.B, EIF2 ALPHA, EIF2 GAMMA, EIF4A-2, EIF4B1, EIF4B2, eIF6B, EIL2, EIN3, EIN4, ELF4-L1, ELF7, ELI3-2,
EMB1080, EMB1135, emb1417, emb1967, emb1997, emb2004, EMB2016, EMB2107, emb2204, EMB2219, emb2410, EMB2421, emb2731, EMB2770, EMB2771, EMB2820, EMB3012, EMB3123, EMB3141, EMB3144, EMB3147, ENDO3, ENODL21, EP1, EPR1,
ERA1, ERD1, ERF15, ERF38, ERF7, ESL1, ESP, ET2, ETT, EX1, EXL2, EXL4, EXLA1, EXLA2, EXLA3, EXLB1, EXO70A2, EXO70E1, EXO70H1, EXO70H3, EXPA1, EXPA10, EXPA11, EXPA16, EXPA17,
EXPA19, EXPA21, EXPB5, FAB1, FAB1B, FAB1C, FAC19, FAD3, FAF3, FAP3, FAR1, FASS, FBA2, FBH1, FBH4, FBS3, FC2, Fes1B, Fes1C, FH3, FH6, FHY3, FIM1, FIP2, FLA21,
FLA6, FLA9, FLS2, FMO GS-OX1, FRB1, FRO1, FRO4, FTIP1, FTSH6, FUT11, FUT4, FYPP1, FZR2, G3Pp2, G3Pp3, G6PD1, GA2, GA20OX4, GA3, GAD5, GAE6, GalAK, GAMMA CA1, GAMMA CA3, GAMMA CAL2,
GAPA, GASA1, GATA2, GATA27, GATB, GATL10, GAUT4, GBF4, GCL1, GCT, GDAP1, GDC1, GDH1, GDI, GER1, GER3, GEX3, GH3.17, GH9B11, GH9B15, GH9B5, GH9B6, GH9B7, GH9C2, GILT,
GIP1, GLIP4, GLIP6, GLN1.3, GLP10, GLU2, GLUR2, GMI1, GNA1, GNL2, GOX1, GPAT1, GPAT4, GPAT6, GPAT8, GPT2, GPX3, GPX6, GR-RBP1, GRF10, GRF8, GRP3S, GRXS13, GSL04, GSL11,
GSL12, GSNAP, GSO1, GSO2, GSR2, GSTF12, GSTF9, GSTU18, GSTU22, GSTU23, GSTU8, GT13, GTG2, GulLO1, GulLO6, GulLO7, GYRA, HA11, HA6, HA8, HAC12, HAF2, HAP2, HAT2, HAT22,
HB-7, HB18, HB2, HB21, HB22, HB25, HB27, HB30, HB34, HB52, HBI1, HBT, HCA2, HCC2, HCEF1, HCF136, HCF173, HCS2, HDA08, HDA14, HDA18, HDG1, HDG4, HEC3, hemb2,
HEMD, HEME2, hemf2, HEMG2, HEXO1, HHP3, HIPP21, HIR1, HIR2, HKL1, HKT1, HMA2, HMA3, HO4, Hop3, HOS3-1, HPL1, HR3, Hrd1A, HSD2, HSFA6A, HSFA9, HSP21, HSP60-2, HSP60-3A,
HSP90.1, HSP93-III, HT1, HTH, HVA22G, IAA29, IAGLU, IAMT1, ICE1, ICR1, IDD12, IDD5, IGMT2, IGMT5, ILL5, ILL6, ILP1, IMPA-5, IMPA-7, IOS1, iPGAM1, IPT6, IPT7, IPT8, Iqd4,
IRX14, IRX14-L, IRX15-L, ISA3, ITPK1, IWS1, IWS2, JAC1, JAG, JAL23, JAZ11, JAZ12, JAZ3, KAC1, KAO2, KAT3, KCR2, KCS10, KCS16, KCS18, KCS2, KCS20, KCS8, KICP-02, KIN11,
Kin3, KINESIN-13A, KNAT1, KNAT4, KNAT5, KOB1, KOR2, KPL, KT1, KT5, KUP11, KUP9, LAC13, LACS8, LAF1, LARP1a, LARP6a, LAS1, LATE, LAZ5, LBD14, LBD25, LBD26, LBD37, LBD7,
LCBK1, LCR19, LCR2, LCR3, LCR33, LCR35, LCR46, LCR49, LCR64, LCR75, LCR84, LCV3, LDA, LDL2, LFY, LGT5, LGT8, Lhca5, LHCB3, LHCB4.3, LHT1, LIG1, LINC3, LIP2, LIS,
LON2, LOV1, LOX2, LOX5, LOX6, LPD1, LpxD2, LrgB, LSH4, LSMT-L, LTI78, LTP2, LTP3, LTPG2, LUG, LUT2, LysoPL2, MAC5C, MAF4, MAK10, MAP1D, MAP2B, MAP65-1, MAP65-2, MAP70-3,
MAPKKK18, MAPKKK9, MAT3, MBD3, MBR1, MBR2, MC5, MC8, MCA2, MCT1, MDAR1, MED6, MEE13, MEE16, MEE21, MEE29, MEE51, MEE55, MEE66, MEE69, MEE8, MEF18, MEKK3, MES11, MES13,
MES14, MES15, MES6, MGL, MGT5, MIOX4, MIOX5, MIR156e, MIR167c, MIR169b, MIR169i, MIR171a, MIR2111a, MIR405d, MIR413, MIR416, MIR447a, MIR447c, MIR778, MIR848, MIR858a, MIR862, MIR863, MIR864, MKK10,
MKK7, ML4, MLO10, MLO12, MLO15, MLO3, MLP168, MNS1, MNS2, MO1, MOM, MOR1, MPK20, MPK7, MRH2, MS2, MSH6, MSL2, MSL9, MSS1, MTACP-1, mtLPD2, MTO2, MUG6, MYA1,
MYA2, MYB101, MYB102, MYB116, MYB120, MYB15, MYB17, MYB19, MYB20, MYB28, MYB30, MYB305, MYB32, MYB36, MYB3R-4, MYB46, MYB49, MYB52, MYB53, MYB61, MYB63, MYB64, MYB67, MYB7, MYB72,
MYB73, MYB74, MYB78, MYB83, MYB86, MYB90, MYBR1, MYR1, MYR2, NAC001, NAC005, NAC007, NAC010, NAC011, NAC036, NAC042, NAC046, NAC048, NAC050, NAC069, NAC083, NAC084, NAC085, NAC090, NAC094,
NAC095, NAC097, NAC101, NADP-ME3, NAGK, NAK, NAT7, NBR1, NCED5, NCED9, NDB4, NdhN, NdhT, NDR1, NEK3, NET1A, NET1C, NF-YA7, NF-YB8, NHD1, NHL1, NHL25, NHX1, NHX4, NHX6,
NIA2, NIG1, NIP2;1, NIP4;2, NIP6;1, NIT2, NLA, NLP1, NMT2, NOV, NPC3, NPGR2, NPH3, NPH4, NPL41, NPQ4, NPR4, NPY4, NPY5, NRPB3, NRPB5, NRT1.5, NRT1:2, NRT2.3, NRT2.6,
NSH3, NSH4, NTMC2T4, NTRB, NTRC, NUC, NUDT16, NUDT6, NUDT7, NUDT8, NUFIP, OBP2, OBP3, OCT4, OCT5, OCT6, OEP16-1, OEP16-3, OLEO3, OPT1, OPT2, OPT5, OPT7, OPT8, OPT9,
ORP4A, OTP85, OTP87, p24delta5, PA2, PA200, PAB1, PAB3, PAB8, PAD2, PAH2, PAL1, PAM1, PANC, PAO3, PAP14, PAP25, PAP28, PAP6, PAP85, PAPS3, PAR1, PARG2, PAS1, PBCP,
PBG1, PBS3, PCR11, PDF1B, PDF2.1, PDIL5-2, PDK1, PDLP7, PE11, PEN2, PEN3, PERK11, PERK14, PERK15, PERK7, PES1, PEX11C, PEX19-2, PEX5, PFA-DSP2, PFK7, PFS2, PGM3, PGP10, PGSIP3,
PHB1, PHB5, PHL1, PHO1, PHO1;H1, PHOS32, PHOT1, Phox2, PHS1, PHT1;6, PHT1;7, PHT3;2, PHT4;2, PHT4;5, PIA1, PIF3, PIF7, PIP, PIP1A, PIP1B, PIP5K5, PIPK10, PIR121, PIRL1, PIRL2,
PIS1, PKP-BETA1, PKR2, PKS2, PKT4, PLA2-GAMMA, PLC1, PLC8, PLDP2, PLL5, PLT2, PMAT2, PME1, PMI2, PMSR2, PMT1, PMT2, PMT6, PNP-A, PnsB5, PnsL1, PnsL3, POLGAMMA1, PP2-B1, PP2-B11,
PP2-B15, PP2-B2, PP2-B5, PP2-B8, PP2A-1, PP2AA3, PP2C5, PP7, PPC4, PPCK1, PPI1, pPLAIIIbeta, PRA1.B3, PRA1.F1, PRK3, PRK5, PRK6, PRN, Prx37, PRXCA, PSAG, PSAH-1, PSAH2, PSBO1, PSBO2,
PSBP-1, PSBY, PSD1, PSKR2, PSL4, PSY, PTAC13, PTAC16, PTAC17, PTAC5, PTR4, PTR5, PUB12, PUB18, PUB22, PUB23, PUB29, PUB4, PUB54, PUCHI, PUM13, PUM16, PUM20, PUM7, PUM8,
PUM9, PUP12, PYK10, PYL2, PYL6, QUA1, QWRF4, QWRF9, RA-5, RABA1d, RABA4E, RABA5a, RABA5E, RABB1C, RABG1, RABG3E, RAD51, RAP2.6, RAP74, RARE1, RAT5, RBE, RBK1, RBL, RBL4,
RBOH F, RBOHD, RCA, RD22, RECQ4B, REN1, RER1, REV3, RFC3, RGE1, RGF6, RGLG2, RHA3B, RHD1, RHD4, RHD6, RHL1, RHM1, RIP2, RIP4, RIP5, RK2, RKD4, RKL1, RL5,
RLF, RLK902, RLM1, RLP11, RLP12, RLP20, RLP21, RLP22, RLP34, RLP36, RLP49, RLP5, RLP57, RLP9, RLT2, RNR1, ROF1, ROP1, ROPGAP3, ROPGEF11, ROPGEF8, ROPGEF9, RPA, RPI2, RPP13,
RPS11-BETA, rps15ae, RPSAb, RR14, RR17, RR20, RRA2, RS3, RS31, RSH3, RST1, RSY3, RTE1, RTFL16, RTFL18, RTFL21, RTFL8, RTM2, RTNLB3, RUS5, RUXF, RXF26, SADHU1-2, SADHU3-2, SAG101,
SAMC1, SAMDC, SAP18, SAR3, SAUR28, SAUR75, SBE2.2, SBH2, SBP3, SBPASE, SBT1.3, SCAR2, SCAR4, SCE1, SCO3, SCPL11, SCPL12, scpl20, scpl29, scpl30, SCPL32, scpl36, scpl48, SCPL51, SD2-5,
SD3, SDE3, SDG35, SDP6, SEC10, SEC15A, SEC6, SEC8, SECE1, SEF, SEOR1, SERK2, SETH5, SFC, SFR2, SGB1, SHB1, SHD, SHP1, SHT, SHV2, SIG4, SIM, SIP1, SK13,
SK21, SK7, sks14, SKS6, SLAH1, SLD5, SMAP1, SMAP2, SMC6A, SMT3, SNC1, SNL2, SNL3, SNL4, SNL5, SNL6, SNOR95, SNRK2-8, SNRK2.3, SNX2a, SOM, SOS2, SOT17, SPIK, SPL1,
SPL10, SPL2, SPL3, SPL4, SPL5, SPL7, SPP, SPS3F, SQE3, SR34b, SRF3, SRF4, SRF5, SRO2, SRO3, SRO4, SRP2, SSP, ST4B, STH, STO, STOMAGEN, STP14, STP2, STP6,
STT3B, STV1, STY2, SUB1, SUE4, SULTR1;2, SULTR1;3, SULTR3;5, SUS3, SUS4, SUS6, SUT4, SUVH1, SUVH4, SWI3C, SYP112, SYP124, SYP132, SYP31, SYP42, SYTD, TAF11, TAF11b, TAF12, TBL18,
TBL2, TBL25, TBL26, TBL3, TBL33, TBL4, TBL45, TCL2, TCP20, TCP4, TDX, TEL1, TES, TET13, TET14, TET5, TFIIB, TGA1, TGA7, TH8, THI2.2, THO2, THO7, TIL, TIM23-3,
TIP2, TLP10, TLP5, TMT2, TMT3, TOC159, TOC64-V, TOC75-I, TOM22-I, TOP1BETA, TOPP6, TOPP8, TOR, TPK4, TPLATE, TPPB, TPPC, TPPD, TPPF, TPPH, TPR12, TPS10, TPS11, TPS3, TPX1,
TPX2, TRE1, TRM14, TRM17, TRM22, TRM25, TRM28, TRM30, TRM4, TRN1, TROL, TRP1, TRX3, TRZ3, TT12, TT16, TTG2, TTN1, TUA4, TZP, U6-29, UAP56a, UBC10, UBC37, UBC5,
UBP11, UBP14, UBP17, UBP23, UBP27, UBP5, UBP8, UBQ12, UBQ7, UBQ9, UCC2, UCC3, UCH1, UCN, UCNL, UCP2, UF3GT, UFO, UGD1, UGP1, UGT71B5, UGT71B8, UGT71C2, UGT73B2, UGT73C1,
UGT73C2, UGT73D1, UGT76D1, UGT78D3, UGT84A1, UGT84A4, UGT85A1, UGT85A7, UKL5, UMAMIT15, UMAMIT19, UMAMIT36, UMAMIT39-psi, UMAMIT47, UMAMIT8, UND, UNE1, UNE12, UNE17, UNE5, UPP, UTR5, UXS4, VAL3, VAMP728,
VHA-A1, VIM1, VLN1, VLN3, VOZ2, VPS2.3, VPS41, VRN5, VSP1, VSR2, WAG2, WIH3, WNK3, WOX11, WOX13, WOX4, WPP3, WRKY23, WRKY29, WRKY38, WRKY40, WRKY41, WRKY46, WRKY48, WRKY50,
WRKY6, WRKY61, WRKY62, WRKY74, WRR4, XBCP3, XCP2, XERICO, XIA, XID, XIE, XIK, XIP1, XK-1, XK-2, XPO1A, XTH16, XTH20, XTH31, XTH32, XTH7, XTR6, YSL1, YSL2, YSL6,
YUC8, ZAC, ZAR1, ZAT6, ZAT7, ZCF125, ZCF37, ZCW7, ZF2, ZFN1, ZIP10, ZIP7, ZML1, ZR3, ZTL, ZW18, ZW9
